positive regulation of thymocyte apoptotic process (GO:0070245)
Mus musculus, miEAA, GO Annotations indirect mature

microRNAs (17):
- mmu-miR-146a-5p
- mmu-miR-23a-3p
- mmu-miR-24-3p
- mmu-miR-466i-3p
- mmu-miR-29b-3p
- mmu-miR-362-3p
- mmu-miR-466f-3p
- mmu-miR-466m-3p
- mmu-miR-329-3p
- mmu-miR-342-3p
- mmu-miR-495-3p
- mmu-miR-138-5p
- mmu-miR-466o-3p
- mmu-miR-27a-3p
- mmu-miR-1192
- mmu-miR-26a-5p
- mmu-miR-377-3p
